Compound: zafirlukast
Species: Homo sapiens
Database: DSigDB
Evidence: ChEMBL activity

Targets (8):
- CYP2D6 (cytochrome P450 family 2 subfamily D member 6 (gene/pseudogene))
- CYP2C9 (cytochrome P450 family 2 subfamily C member 9)
- BAZ2B (bromodomain adjacent to zinc finger domain 2B): Potency 50118.7 nM
- POLB (DNA polymerase beta): Potency 56234.1 nM
- CYP1A2 (cytochrome P450 family 1 subfamily A member 2)
- MAPK1 (mitogen-activated protein kinase 1): Potency 28183.8 nM
- KAT2A (lysine acetyltransferase 2A): Potency 22387.2 nM; Potency 7079.5 nM
- CYP2C19 (cytochrome P450 family 2 subfamily C member 19)
